distal arthrogryposis type 7
Caenorhabditis elegans, Alliance of Genome Resources disease annotations

A distal arthrogryposis characterized by inability to open the mouth fully and pseudocamptodactyly that has material basis in heterozygous mutation in the MYH8 gene on chromosome 17p13.1.

Identifier: DOID:0111603
Synonyms: DA7; Dutch-Kentucky syndrome; Hecht-Beals syndrome; Hecht Syndrome; inability to completely open mouth and short finger-flexor tendons; trismus-pseudocamptodactyly
Parent terms: is a distal arthrogryposis; is a autosomal dominant disease; is a syndrome; is a Trismus; is a Multiple Abnormalities
Evidence codes: IEA electronic annotation

Associated genes (4):
- myo-5 (MYOsin heavy chain structural genes): implicated via orthology, IEA based on MYH8 (Hsa)
- myo-1 (Myosin-1): implicated via orthology, IEA based on MYH8 (Hsa)
- myo-2 (Myosin-2): implicated via orthology, IEA based on MYH8 (Hsa)
- unc-54 (Myosin-4): implicated via orthology, IEA based on MYH8 (Hsa)
